Hantaan virus 76-118: curated Gene Ontology annotations
Source: UniProt-GOA
Evidence codes: EXP inferred from experiment; IDA direct assay; IMP mutant phenotype; ISS sequence or structural similarity

5'-3' RNA polymerase activity (molecular function, GO:0034062)
- L (RNA-directed RNA polymerase L): enables, EXP PMID:27304209

RNA binding (molecular function, GO:0003723)
- N (Nucleoprotein): enables, IDA PMID:16014963; enables, IDA PMID:11884555; enables, IDA PMID:26923588

endonuclease activity (molecular function, GO:0004519)
- L: enables, IMP PMID:27304209

RNA-templated viral transcription (biological process, GO:0039696)
- L: involved in, ISS

cap snatching (biological process, GO:0075526)
- L: involved in, IMP PMID:27304209

endocytosis involved in viral entry into host cell (biological process, GO:0075509)
- GP (Envelopment polyprotein): involved in, IDA PMID:11886265

fusion of virus membrane with host endosome membrane (biological process, GO:0039654)
- GP: involved in, IDA PMID:15367644

negative stranded viral RNA replication (biological process, GO:0039689)
- L: involved in, ISS

symbiont-mediated suppression of host apoptosis (biological process, GO:0033668)
- N: involved in, IDA PMID:20227103

symbiont-mediated suppression of host autophagy (biological process, GO:0140321)
- GP: involved in, IDA PMID:31091447

symbiont-mediated suppression of host cytoplasmic pattern recognition receptor signaling pathway via inhibition of MAVS activity (biological process, GO:0039545)
- GP: involved in, IDA PMID:31091447

host cell Golgi membrane (cellular component, GO:0044178)
- GP: located in, EXP PMID:24070985

host cell mitochondrion (cellular component, GO:0033650)
- GP: located in, EXP PMID:31091447

host cell surface (cellular component, GO:0044228)
- GP: located in, EXP PMID:15367644

viral nucleocapsid (cellular component, GO:0019013)
- N: located in, IDA PMID:26923588

virion membrane (cellular component, GO:0055036)
- GP: located in, EXP PMID:21068243
